CSE1L
Homo sapiens, miEAA, miRTarBase mature

microRNAs (68):
hsa-miR-1227-3p hsa-miR-1252-3p hsa-miR-129-1-3p hsa-miR-129-2-3p hsa-miR-130b-5p hsa-miR-137-3p hsa-miR-142-5p hsa-miR-155-5p hsa-miR-3065-5p hsa-miR-3165 hsa-miR-320a-3p hsa-miR-340-3p hsa-miR-34a-5p hsa-miR-3529-3p hsa-miR-3614-5p hsa-miR-3646 hsa-miR-3665 hsa-miR-3671 hsa-miR-3672 hsa-miR-371a-5p hsa-miR-371b-5p hsa-miR-372-5p hsa-miR-373-5p hsa-miR-421 hsa-miR-4252
hsa-miR-4433a-3p hsa-miR-4709-5p hsa-miR-4736 hsa-miR-4793-3p hsa-miR-505-3p hsa-miR-548a-5p hsa-miR-548ab hsa-miR-548ad-5p hsa-miR-548ae-5p hsa-miR-548ak hsa-miR-548am-5p hsa-miR-548ap-5p hsa-miR-548aq-5p hsa-miR-548ar-5p hsa-miR-548as-5p hsa-miR-548au-5p hsa-miR-548av-5p hsa-miR-548ay-5p hsa-miR-548b-5p hsa-miR-548bb-5p hsa-miR-548c-5p hsa-miR-548d-5p hsa-miR-548h-5p hsa-miR-548i hsa-miR-548j-5p
hsa-miR-548k hsa-miR-548l hsa-miR-548o-5p hsa-miR-548w hsa-miR-548y hsa-miR-559 hsa-miR-5590-3p hsa-miR-5692a hsa-miR-6089 hsa-miR-616-5p hsa-miR-6500-3p hsa-miR-6512-3p hsa-miR-6720-5p hsa-miR-6827-3p hsa-miR-6864-3p hsa-miR-7703 hsa-miR-8054 hsa-miR-938
